signet ring cell adenocarcinoma
Mus musculus, Alliance of Genome Resources disease annotations

An adenocarcinoma that derives from epithelial cells originating in glandular tissue, which have signet ring appearance.

Identifier: DOID:3493
Synonyms: signet ring carcinoma; signet ring cell carcinoma
Parent terms: is a adenocarcinoma; is a Cystic, Mucinous, and Serous Neoplasms
Child terms with annotated genes: colon signet ring adenocarcinoma (1); Krukenberg carcinoma (1)
Evidence codes: IEA electronic annotation

Associated genes (1):
- Tff1 (trefoil factor 1): marker via orthology, IEA based on TFF1 (Hsa)

Further genes annotated to more specific terms (2):
- Runx1 (runt related transcription factor 1)
- Cd44 (CD44 antigen)
